hexose biosynthetic process
Mus musculus, miEAA, miRPathDB GO Biological process mature

microRNAs (5):
mmu-miR-378b, mmu-miR-206-3p, mmu-miR-1a-3p, mmu-miR-151-3p, mmu-miR-463-3p
